phosphatidylinositol 3-kinase/protein kinase B signal transduction
Xenopus laevis, Gene Ontology annotations

An intracellular signaling cassette that starts with phosphatidylinositol 3-kinase (PI3K) activation, production of phosphatidylinositol 3-phosphate (PI3P), activation of PDK1, which recruits and ending with the activation of protein kinase B (PKB, also known as Akt). PI3K is activated by cell surface receptors. Note that PTEN is an inhibitor of the pathway.

Identifier: GO:0043491
Synonyms: phosphatidylinositol 3-kinase signaling/protein kinase B signal transduction; PI3K-PKB/Akt pathway; PI3K/Akt signal transduction; PI3K/PKB signal transduction
Parent terms: is a intracellular signaling cassette
Aspect: biological process
Evidence codes: IEA electronic annotation; ISS sequence or structural similarity

Genes annotated directly (1):
- pik3r5.S (phosphoinositide-3-kinase regulatory subunit 5 S homeolog): acts upstream of or within, ISS

Genes annotated directly: acts upstream of or within, IEA (4):
pik3cg.S, pik3cb.S, nyap1.L, pik3cb.L
